Organism: Homo sapiens
Source: Harmonizome dataset PID Pathways
Set type: pathway
Association: protein-pathway associations from curated pathways
Measurement: association by literature curation

Genes (34):
ABL1, ABRAXAS1, ATM, BID, BLM, BRCA1, CDC25A, CDC25C, CHEK2, COP1, CTBP1, DCLRE1C, FANCD2, H2AX, KAT5, MDC1, MDM2, MRE11, NBN, RAD17, RAD50, RAD9A, RBBP8, RNF8, SMC1A,
SMC3, TERF2, TOP3A, TP53BP1, TRIM28, UBE2N, UIMC1, XRCC4, YWHAB

Gene set: ATM pathway
The p53-dependent pathway of G1 arrest in response to damaged DNA. (Pathway Ontology, PW_0000303)
Link: http://public.ndexbio.org/#/network/49bc3e2b-618b-11e5-8ac5-06603eb7f303
